Organism: Xenopus tropicalis
Source: Gene Ontology annotations
Aspect: biological process
Evidence codes: IBA biological aspect of ancestor

Genes annotated directly (1):
- atg14 (autophagy related 14): involved in, IBA

GO term: autophagosome membrane docking
The initial attachment of an autophagosome membrane to a target membrane, mediated by proteins protruding from the membrane of the vesicle and the target membrane. Docking requires only that the two membranes come close enough for these proteins to interact and adhere.
Identifier: GO:0016240
Synonyms: autophagic vacuole docking
Parent terms: is a organelle localization by membrane tethering; part of autophagosome maturation
